Organism: Canis lupus familiaris
Source: Gene Ontology annotations
Aspect: cellular component
Evidence codes: IBA biological aspect of ancestor; IEA electronic annotation; ISS sequence or structural similarity

Genes annotated directly (1):
- KCNA2 (potassium voltage-gated channel subfamily A member 2): is active in, IBA | located in, IEA; ISS

Genes annotated directly: located in, IEA (19):
- CRHR2 (corticotropin releasing hormone receptor 2)
- PDYN (prodynorphin)
- ROR1 (receptor tyrosine kinase like orphan receptor 1)
- SNCB (synuclein beta)
- KCNA1 (potassium voltage-gated channel subfamily A member 1)
- KCNC1 (potassium voltage-gated channel subfamily C member 1)
- PENK (proenkephalin)
- SLC9A6 (solute carrier family 9 member A6)
- KCNC4 (potassium voltage-gated channel subfamily C member 4)
- SLC8A3 (solute carrier family 8 member A3)
- NTRK2 (neurotrophic receptor tyrosine kinase 2)
- SCN9A (sodium voltage-gated channel alpha subunit 9)
- KCNA6 (potassium voltage-gated channel subfamily A member 6)
- PNOC (prepronociceptin)
- TPBG (trophoblast glycoprotein)
- SLC1A1 (solute carrier family 1 member 1)
- SLC6A3 (solute carrier family 6 member 3)
- GAD1 (glutamate decarboxylase 1)
- KCNC3 (potassium voltage-gated channel subfamily C member 3)

Genes annotated directly: is active in, IBA | located in, IEA (5):
- CDH8 (cadherin 8)
- KCNC2 (potassium voltage-gated channel subfamily C member 2)
- NTS (neurotensin)
- SNCA (synuclein alpha)
- SNCG (synuclein gamma)

Further genes annotated to more specific terms (34):
- AP1S1 (adaptor related protein complex 1 subunit sigma 1)
- AP3D1 (adaptor related protein complex 3 subunit delta 1)
- CALB1 (calbindin 1)
- CALB2 (calbindin 2)
- CPLX1 (complexin 1)
- CPLX2 (complexin 2)
- CPLX3 (complexin 3)
- CPLX4 (complexin 4)
- GHRH (growth hormone releasing hormone)
- KCNMA1 (potassium calcium-activated channel subfamily M alpha 1)
- LRRK2 (leucine rich repeat kinase 2)
- MICAL1 (microtubule associated monooxygenase, calponin and LIM domain containing 1)
- MPP4 (MAGUK p55 scaffold protein 4)
- NAPA (NSF attachment protein alpha)
- NAPB (NSF attachment protein beta)
- NMU (neuromedin U)
- NOS1 (nitric oxide synthase 1)
- OPHN1 (oligophrenin 1)
- PRKCB (protein kinase C beta)
- PRKCG (protein kinase C gamma)
- PRNP (prion protein)
- PRSS12 (serine protease 12)
- RAB3A (RAB3A, member RAS oncogene family)
- RAB5A (RAB5A, member RAS oncogene family)
- SCGN (secretagogin, EF-hand calcium binding protein)
- SLC18A1 (solute carrier family 18 member A1)
- SLC18A2 (solute carrier family 18 member A2)
- SLC18A3 (solute carrier family 18 member A3)
- SLC32A1 (solute carrier family 32 member 1)
- TNN (tenascin N)
- TSPOAP1 (TSPO associated protein 1)
- UNC13A (unc-13 homolog A)
- UNC13B (unc-13 homolog B)
- UNC13C (unc-13 homolog C)

GO term: axon terminus
Terminal inflated portion of the axon, containing the specialized apparatus necessary to release neurotransmitters. The axon terminus is considered to be the whole region of thickening and the terminal button is a specialized region of it.
Identifier: GO:0043679
Synonyms: axon terminal; nerve ending
Parent terms: is a neuron projection terminus; is a presynapse; part of distal axon
Child terms with annotated genes: terminal bouton (28); calyx of Held (6); cone cell pedicle (2)
